Juvenile-onset dystonia
Homo sapiens, Enrichr library Rare Diseases AutoRIF Gene Lists

Set type: genes associated with a disease
Resource: https://amp.pharm.mssm.edu/geneshot/

Genes (9):
ACTB ANG CIT LRRK2 PLA2G6 PRKN SLC30A10 SLC30A8 THAP1
